Organism: Homo sapiens
Source: Harmonizome dataset HPO Gene-Disease Associations
Set type: phenotype
Association: gene-phenotype associations by mapping disease genes to disease phenotypes
Measurement: association by data aggregation

Genes (8):
MRPL3, PDHA1, CA5A, PC, PDHX, MTO1, FBXL4, TMEM70

Gene list: hyperalaninemia
An increased concentration of alanine in the blood. (Human Phenotype Ontology, HP_0003348)
Link: http://compbio.charite.de/hpoweb/showterm?id=HP:0003348
